lethal WBPhenotype:0000062
Caenorhabditis elegans, WormEnrichr library RNAi Phenotypes WormBase 2018

Set type: genes associated with a phenotype

Genes (578):
eif-4A3, pcaf-1, dld-1, cbp-3, mup-4, stip-1, yju-2, rnp-4, chk-1, pak-1, vps-26, cit-1.2, lin-66, sqst-5, unc-15, cpf-2, ant-1.3, sex-1, Y47G6A.19, srpa-68, zyg-11, ptr-2, mtm-9, vha-1, par-6,
cct-2, unc-37, rab-7, sdz-30, C15A11.2, cir-1, hmg-4, F52C6.3, lmn-1, sptf-3, ostb-1, smo-1, ssl-1, unc-62, let-767, sec-24.1, dpsm-1, ntl-9, pmk-2, K09E4.1, elt-2, mek-2, mrpl-10, wve-1, C09G4.4,
etr-1, sor-1, ptc-3, ceh-34, pas-5, T28D6.6, asp-4, rab-10, rsp-8, exoc-8, uba-1, pas-6, bec-1, pap-1, ceh-32, act-4, F45G2.8, tif-1A, R05D3.12, stl-1, pole-2, baf-1, let-607, rps-8, hecd-1,
sox-2, mel-28, let-19, cdk-12, tbb-1, snu-13, cct-7, mdt-10, F53G2.12, imb-1, mrpl-54, dhs-16, clec-171, pbs-7, nhr-49, cct-6, kin-20, F13C5.2, abi-1, K12H4.5, rike-1, uba-2, pha-1, K03B4.1, pcyt-1,
rpn-11, asns-1, eas-1, lir-1, col-48, dpy-9, asp-1, aha-1, mtm-3, C50F4.6, K05C4.2, eif-2alpha, F52C6.12, F32H2.6, rgr-1, cit-1.1, Y59E9AL.4, wac-1.2, F21D9.4, nduf-7, sdc-2, ccf-1, arx-2, mua-3, vep-1,
cdt-1, sap-49, Y38E10A.24, Y48A6C.6, vab-19, erh-2, rnr-1, div-1, fos-1, dnj-21, hel-1, egl-18, hbl-1, ptr-1, F13E6.2, gon-14, gfi-2, acs-1, sta-1, dcr-1, cki-1, pbs-1, lev-11, hpo-18, copd-1,
mdt-22, pold-2, pri-1, let-526, nhr-25, F33D11.10, mdt-18, let-70, T19B10.2, npp-21, nas-7, sftb-2, epi-1, ftt-2, tpst-1, rbm-22, prp-4, ama-1, ceh-86, F52C6.4, cyp-29A2, capg-1, pha-4, ben-1, cks-1,
rpl-8, uaf-1, eaf-1, sbp-1, pax-3, ykt-6, cdc-48.1, sacy-1, cpl-1, cacn-1, ire-1, rev-1, Y39G10AL.1, jun-1, tba-2, math-33, dpy-22, ubc-9, Y39G10AR.9, set-16, clp-1, hsr-9, prp-31, end-1, alg-1,
skn-1, sft-4, mog-5, cyk-1, act-1, gsp-2, vps-35, lin-48, csn-5, F37A4.6, chtl-1, hsf-1, try-15, ptr-6, gei-17, sna-2, T01H3.2, tag-267, pas-4, cdc-6, ham-3, tra-1, unc-59, crn-5, pry-1,
asp-3, nck-1, osm-11, T22H9.1, zyg-9, act-3, npp-9, mrps-14, ZK686.3, eel-1, nuo-6, clec-178, ncbp-1, gna-2, rnf-113, vha-4, tat-5, his-41, pat-9, sop-3, src-2, K08D12.3, sna-1, hmgr-1, cox-5B,
larp-1, sluh-7, zim-1, zim-2, rml-4, cpr-1, xbp-1, tra-3, swd-2.2, mec-7, sec-12, sig-7, rack-1, lin-26, csn-1, ain-2, ntl-2.1, cpr-6, mpk-1, T24H7.8, iars-1, mdt-31, arx-5, cpr-3, sptl-1,
memi-2, gob-1, par-2, clp-10, snap-1, pbs-3, nhr-23, B0250.7, arx-4, R05D3.8, skr-17, D2096.6, san-1, mtr-4, use-1, ptr-4, lsy-22, pod-2, his-7, bud-31, mat-3, ccar-1, bcl-11, nhr-6, pbs-4,
ncbp-2, Y1A5A.1, unc-120, riok-1, let-765, ptr-10, cars-1, mrps-18B, Y59E9AL.36, mys-1, dve-1, pkc-2, let-502, xpd-1, par-5, hars-1, snpc-4, ash-2, egl-27, F14D2.11, ubq-1, syx-5, acaa-2, sec-23, subs-4,
lars-1, ula-1, clpp-1, icp-1, ndub-7, cct-4, pmt-2, Y54E10BL.1, ptr-16, mdt-8, arp-11, gen-1, hrpa-1, sec-8, taf-1, dnj-17, odd-2, sao-1, mtm-6, zoo-1, arf-5, vha-5, mrpl-23, mec-8, tir-1,
rpt-6, snpc-3.4, mep-1, act-2, nhr-80, rab-5, T28D6.5, K01G5.10, gpr-1, mtm-5, vab-3, chkr-2, spl-1, cpsf-4, atp-5, vha-11, unc-52, dhcr-7, T20B5.2, dre-1, tbb-2, pqn-83, cdk-7, src-1, apc-11,
cpsf-2, let-49, let-92, R144.11, prp-21, hcp-6, cpz-2, vav-1, nhl-1, vha-3, R02F2.7, gogo-1, dars-1, clec-1, crt-1, ran-3, srpa-72, kbp-1, taf-5, ptpn-22, tag-294, apa-2, vbh-1, mtm-1, M117.3,
rbm-42, T07F8.4, mog-7, ufd-1, clp-9, vha-2, elp-1, nstp-3, chk-2, gei-13, nola-3, mrpl-40, col-35, xpo-1, sams-5, mcm-7, lin-42, unc-112, ldb-1, nbet-1, ruvb-1, ced-10, elt-6, kars-1, rbx-1,
cct-5, pat-4, sqv-5, glp-4, zim-3, rpn-3, K09H9.7, rbm-39, ddx-15, C03A7.2, srp-6, ifg-1, lin-40, knl-3, cdc-5L, his-65, pas-3, elt-1, lag-1, dyn-1, tim-1, H12I13.1, swsn-1, nxf-1, tba-1,
set-23, fbf-2, ima-2, nsf-1, cpr-9, mnat-1, unc-98, gld-3, tba-4, gei-4, C25A1.16, gpr-2, rfp-1, skr-1, cap-2, gld-1, sld-2, spd-2, ehbp-1, tbg-1, alg-2, mfap-1, mdt-19, sco-1, lex-1,
cep-1, mog-4, ceh-27, ZK262.8, ptc-1, agef-1, R186.3, nprt-1, lin-53, mdt-30, uaf-2, syf-1, gldi-8, hlh-4, rsp-3, Y19D2B.1, crn-3, rpl-39, atl-1, hut-1, rnp-6, syd-9, him-4, T26A8.4, ceh-24,
mec-12, tsr-1, C48B6.2, act-5, rpn-6.1, mel-26, xrn-1, cul-1, rpt-4, prpf-4, ran-1, T23D8.3, rpn-1, rab-1, puf-9, piki-1, ndx-6, cox-4, Y57G11C.31, plk-1, let-60, pbs-6, fasn-1, pmt-1, fars-1,
ify-1, smk-1, fath-1, prp-6, cct-1, F37C12.14, tat-4, gpc-2, dhc-1, lsy-2, ubc-1, R186.8, Y95D11A.1, copb-2, gck-4, ell-1, ima-3, imb-3, mcd-1, arx-7, fah-1, snx-1, F11A10.5, C18B12.4, sdz-24,
rsr-2, cyp-42A1, isw-1, lsm-1, ntl-3, cyk-4, let-522, cct-3, grl-17, cyk-3, rpb-11, rpn-8, hcp-3, usp-39, skr-2, hsp-1, dcn-1, ran-2, famh-161, htz-1, mrps-17, somi-1, pig-1, rbpl-1, rpt-3,
C25H3.7, duo-1, rpt-5
